Driver genes in CEAD
Homo sapiens, IntOGen compendium of mutational cancer drivers

Parent terms: is a Cancer driver genes, all tumour types

Drivers (20):
- ARID1B (AT-rich interaction domain 1B): loss of function, (4% of 45 samples, HARTWIG_WGS_CEAD_2023)
- CASP8 (caspase 8): loss of function, (4% of 45 samples, HARTWIG_WGS_CEAD_2023)
- CTNNA1 (catenin alpha 1): loss of function, (4% of 45 samples, HARTWIG_WGS_CEAD_2023)
- CYSLTR2 (cysteinyl leukotriene receptor 2): loss of function, (4% of 45 samples, HARTWIG_WGS_CEAD_2023)
- FBXW7 (F-box and WD repeat domain containing 7): activating, (7% of 45 samples, HARTWIG_WGS_CEAD_2023)
- HLA-A (major histocompatibility complex, class I, A): loss of function, (9% of 45 samples, HARTWIG_WGS_CEAD_2023)
- KMT2C (lysine methyltransferase 2C): loss of function, (13% of 45 samples, HARTWIG_WGS_CEAD_2023)
- KMT2D (lysine methyltransferase 2D): loss of function, (11% of 45 samples, HARTWIG_WGS_CEAD_2023)
- KRAS (KRas proto-oncogene, GTPase): activating, (9% of 45 samples, HARTWIG_WGS_CEAD_2023)
- LATS1 (large tumor suppressor kinase 1): loss of function, (11% of 45 samples, HARTWIG_WGS_CEAD_2023)
- MAP3K1 (mitogen-activated protein kinase kinase kinase 1): loss of function, (4% of 45 samples, HARTWIG_WGS_CEAD_2023)
- NBEA (neurobeachin): activating, (7% of 45 samples, HARTWIG_WGS_CEAD_2023)
- NSD1 (nuclear receptor binding SET domain protein 1): loss of function, (11% of 45 samples, HARTWIG_WGS_CEAD_2023)
- PBRM1 (polybromo 1): loss of function, (9% of 45 samples, HARTWIG_WGS_CEAD_2023)
- PIK3CA (phosphatidylinositol-4,5-bisphosphate 3-kinase catalytic subunit alpha): activating, (29% of 45 samples, HARTWIG_WGS_CEAD_2023)
- PTEN (phosphatase and tensin homolog): loss of function, (4% of 45 samples, HARTWIG_WGS_CEAD_2023)
- STK11 (serine/threonine kinase 11): loss of function, (7% of 45 samples, HARTWIG_WGS_CEAD_2023)
- TGFBR2 (transforming growth factor beta receptor 2): loss of function, (7% of 45 samples, HARTWIG_WGS_CEAD_2023)
- TP53 (tumor protein p53): activating, (13% of 45 samples, HARTWIG_WGS_CEAD_2023)
- ZNF521 (zinc finger protein 521): activating, (4% of 45 samples, HARTWIG_WGS_CEAD_2023)
